UPF1 (Homo sapiens): relations recorded in curated interaction databases

UPF1 interacts with AATF (BioGRID) [PMID 31363146]; ABCF3 (BioGRID) [PMID 26344197]; ABHD16A (BIND/IntAct/BioGRID/HPRD) [PMID 15231747]; ABT1 (BioGRID) [PMID 33961781]; ACD (IntAct/BioGRID) [PMID 21829167]; ACE2 (BioGRID) [PMID 36057605]; ACSS2 (BIND/IntAct/BioGRID/HPRD) [PMID 15231747]; ADAR (IntAct/DIP/BioGRID) [PMID 18362360, 35831314]; ADARB1 (BioGRID) [PMID 33961781]; AGAP3 (BioGRID) [PMID 35831314]; AGO1 (IntAct/BioGRID) [PMID 17932509]; AGO2 (IntAct/BioGRID) [PMID 17932509, 29395067]; AGR2 (BioGRID) [PMID 30575818]; AHCY (BioGRID) [PMID 35831314]; AIM2 (IntAct/BioGRID) [PMID 25665578]; AK2 (BioGRID) [PMID 35271311]; AKAP1 (BioGRID) [PMID 32877691]; ALB (HPRD) [PMID 15174051]; ALG13 (BioGRID) [PMID 29395067]; ALYREF (IntAct/BioGRID) [PMID 11546874, 35271311, 35831314]; AMBRA1 (BioGRID) [PMID 30166453]; ANKRD55 (BioGRID) [PMID 31620119]; ANLN (BioGRID) [PMID 31586073]; APOA1 (HPRD) [PMID 15174051]; APOBEC3D (IntAct/BioGRID) [PMID 28514442, 33961781].
UPF1 interacts with ARIH1 (BioGRID) [PMID 27565346]; ATF3 (BioGRID) [PMID 31732746]; ATM (BIND) [PMID 15175154]; ATR (BioGRID) [PMID 16488880]; ATXN2 (BioGRID) [PMID 29395067, 35271311]; ATXN7L1 (BioGRID) [PMID 33961781]; AURKB (BioGRID) [PMID 31586073]; BAP1 (BioGRID) [PMID 35446349]; BCAR1 (IntAct) [PMID 28007913]; BCL2L14 (IntAct/BioGRID) [PMID 30833792]; BHLHE40 (BioGRID) [PMID 35659652]; BIRC3 (BioGRID) [PMID 30948266]; BMI1 (IntAct/BioGRID) [PMID 24457600, 34316702]; BMP4 (BioGRID) [PMID 27684187]; BRCA1 (BioGRID) [PMID 26831064]; BRD4 (BioGRID) [PMID 31239290, 32416067]; BTF3 (BioGRID) [PMID 33644029]; BTRC (BioGRID) [PMID 36199071]; C8orf82 (BioGRID) [PMID 32877691]; CAND1 (IntAct/BioGRID) [PMID 21145461]; CAPRIN1 (BioGRID) [PMID 29395067, 35271311]; CAPZB (BioGRID) [PMID 35271311]; CASC3 (IntAct/DIP/BioGRID) [PMID 18066079, 19478851, 22522823, 35271311, 35831314]; CBX6 (BioGRID) [PMID 33961781]; CCNF (BioGRID) [PMID 36114006].
UPF1 interacts with CCNO (HPRD) [PMID 14527413]; CCP110 (IntAct) [PMID 35709258]; CDC37 (IntAct/BioGRID) [PMID 25036637]; CDC5L (IntAct/BioGRID) [PMID 20467437]; CDH1 (BioGRID) [PMID 35831314]; CDK2 (BioGRID) [PMID 21319273]; CDKN1A (BioGRID) [PMID 31732746]; CDX1 (IntAct/BioGRID) [PMID 28514442, 33961781]; CELF1 (BioGRID) [PMID 29395067]; CEP104 (IntAct/BioGRID) [PMID 26638075]; CEP135 (IntAct) [PMID 35709258]; CEP162 (IntAct/BioGRID) [PMID 26638075]; CEP170 (IntAct/BioGRID) [PMID 26638075]; CEP19 (IntAct/BioGRID) [PMID 26638075]; CEP192 (IntAct) [PMID 35709258]; CEP63 (IntAct) [PMID 35709258]; CFTR (IntAct/BioGRID) [PMID 26618866, 36012204]; CGAS (BioGRID) [PMID 30471916]; CHCHD1 (BioGRID) [PMID 32877691]; CHMP4B (BioGRID) [PMID 31586073]; CLTA (BioGRID) [PMID 35271311]; CLTC (BioGRID) [PMID 35831314]; CMTR1 (BioGRID) [PMID 30320910]; CNDP2 (BioGRID) [PMID 35831314]; CNOT2 (IntAct/BioGRID) [PMID 26496610].
UPF1 interacts with CNOT9 (BioGRID) [PMID 29395067]; CNTRL (IntAct/BioGRID) [PMID 26638075]; COLGALT1 (BioGRID) [PMID 35831314]; COPS5 (IntAct/BioGRID) [PMID 21145461, 26344197]; COX8A (BioGRID) [PMID 34079125]; CPEB1 (IntAct/BioGRID) [PMID 35140242]; CPEB4 (BioGRID) [PMID 29395067]; CSDE1 (BioGRID) [PMID 29395067]; CSNK2A1 (BioGRID) [PMID 35271311]; CSNK2B (IntAct/BioGRID) [PMID 21900206]; CTBP1 (IntAct) [PMID 31041561]; CTIF (BioGRID) [PMID 29395067]; CTSL (HPRD) [PMID 15174051]; CTU1 (DIP) [PMID 21209336]; CUL3 (IntAct/BioGRID) [PMID 21145461]; CUL4A (BioGRID) [PMID 32235678]; CUL5 (IntAct/BioGRID) [PMID 21145461]; CYLD (BioGRID) [PMID 27591049, 31067453]; DAZL (BioGRID) [PMID 29395067]; DCAF4 (BioGRID) [PMID 37689310]; DCP1A (IntAct/BioGRID/HPRD) [PMID 12417715, 16364915, 18423202, 19150429]; DCP2 (IntAct/BioGRID/HPRD) [PMID 12417715, 14527413, 16364915]; DCTN1 (IntAct/BioGRID) [PMID 26638075]; DDRGK1 (BioGRID) [PMID 32807901]; DDX21 (BioGRID) [PMID 35271311].
UPF1 interacts with DDX28 (BioGRID) [PMID 32877691]; DDX3X (BioGRID) [PMID 29395067]; DDX5 (BioGRID) [PMID 26344197]; DDX6 (IntAct/BioGRID) [PMID 19150429, 29395067, 35271311]; DEK (IntAct) [PMID 11546874]; DGCR8 (IntAct/BioGRID) [PMID 28514442, 33961781]; DHX9 (BioGRID) [PMID 35271311]; DIAPH1 (BioGRID) [PMID 26344197, 35831314]; DICER1 (IntAct) [PMID 21858095]; DNA2 (BioGRID) [PMID 24778252]; DNAJA2 (BioGRID) [PMID 33957083]; DNAJB11 (BioGRID) [PMID 35831314]; DOT1L (BioGRID) [PMID 35850772]; DPPA4 (BioGRID) [PMID 26687479]; DXO (BIND/IntAct/BioGRID/HPRD) [PMID 15231747]; DYRK2 (IntAct/BioGRID) [PMID 32707033]; E2F4 (BioGRID) [PMID 35253629]; E2F7 (BioGRID) [PMID 31732746]; E4F1 (IntAct/BioGRID) [PMID 28514442]; ECT2 (BioGRID) [PMID 31586073]; EDC3 (IntAct/BioGRID/HPRD) [PMID 16364915]; EDC4 (IntAct/BioGRID/HPRD) [PMID 16364915]; EEF1D (BioGRID) [PMID 33029523]; EEF2 (IntAct/BioGRID) [PMID 19417104, 20371770]; EFTUD2 (BioGRID) [PMID 28515276].
UPF1 interacts with EIF2A (IntAct) [PMID 18423202]; EIF2S1 (BioGRID/HPRD) [PMID 18423202]; EIF2S2 (IntAct/BioGRID/HPRD) [PMID 18423202]; EIF3A (IntAct/BioGRID/HPRD) [PMID 18423202]; EIF3B (IntAct/BioGRID/HPRD) [PMID 18423202]; EIF3C (HPRD) [PMID 18423202]; EIF3F (IntAct) [PMID 18423202]; EIF4A1 (BioGRID) [PMID 29395067]; EIF4A2 (BioGRID) [PMID 29395067]; EIF4A3 (IntAct/DIP/BioGRID/HPRD) [PMID 16452507, 18066079, 18423202, 19417104, 20371770, 21145460 and 3 more]; EIF4E (IntAct/DIP) [PMID 23665581]; EIF4ENIF1 (BioGRID) [PMID 29395067]; EIF4G1 (DIP) [PMID 23665581]; ELAVL1 (DIP/BioGRID) [PMID 21209336, 29395067, 35271311]; ELAVL2 (IntAct/BioGRID) [PMID 28514442, 33961781]; EP300 (BioGRID) [PMID 30110629, 33742100]; ESR1 (IntAct/BioGRID) [PMID 21182205, 33731348]; ETF1 (IntAct/BioGRID) [PMID 18256688, 35831314]; EWSR1 (BioGRID) [PMID 24999758]; EXD2 (BioGRID) [PMID 32877691]; EXOSC10 (BioGRID) [PMID 14527413, 35831314]; EXOSC2 (IntAct/BioGRID/HPRD) [PMID 14527413, 18423202, 35831314]; EXOSC4 (BioGRID/HPRD) [PMID 14527413, 35831314]; EZH2 (BioGRID) [PMID 24457600, 36517590]; FAM120A (BioGRID) [PMID 29395067, 33961781, 35271311].
UPF1 interacts with FAM120C (BioGRID) [PMID 29395067]; FAU (BioGRID) [PMID 33961781]; FBL (IntAct/BioGRID) [PMID 29568061, 34079125]; FBXW11 (BioGRID) [PMID 25900982]; FBXW7 (BioGRID) [PMID 33658012]; FGF8 (IntAct/BioGRID) [PMID 28514442]; FMR1 (BioGRID) [PMID 29395067]; FN1 (BioGRID/HPRD) [PMID 15174051, 19738201]; FUBP3 (BioGRID) [PMID 29395067]; FXR1 (BioGRID) [PMID 29395067]; FXR2 (BioGRID) [PMID 29395067]; FZR1 (BioGRID) [PMID 33306668]; G3BP1 (BioGRID) [PMID 26777405, 29395067]; G3BP2 (BioGRID) [PMID 35271311]; GADD45A (BioGRID) [PMID 31732746]; GATA4 (BioGRID) [PMID 35659652]; GLDC (BioGRID) [PMID 34244482]; GNPTG (BIND/IntAct/BioGRID/HPRD) [PMID 15231747]; GRSF1 (BioGRID) [PMID 29395067, 32877691]; GRWD1 (BioGRID) [PMID 29991511]; GSPT1 (IntAct/BioGRID) [PMID 16452507, 18256688, 18423202, 19417104, 35271311, 35831314]; GSPT2 (IntAct/BioGRID) [PMID 16452507, 18447585, 28514442, 33961781]; H1-1 (IntAct/BioGRID) [PMID 26186194, 28514442, 33961781]; H1-4 (IntAct/BioGRID) [PMID 28514442]; H1-6 (IntAct/BioGRID) [PMID 28514442].
UPF1 interacts with H2AB2 (BioGRID) [PMID 33961781]; H2AB3 (BioGRID) [PMID 33961781]; H2AX (IntAct/BioGRID) [PMID 28514442]; HBB (BioGRID) [PMID 21145460]; HBP1 (BioGRID) [PMID 29911972]; HDAC4 (BioGRID) [PMID 27684187]; HDAC5 (BioGRID) [PMID 21081666]; HDAC6 (BioGRID) [PMID 35676659]; HDGFL3 (BioGRID) [PMID 35831314]; HDLBP (BioGRID) [PMID 22939629, 36244648]; HECTD1 (BioGRID) [PMID 33711283]; HELZ (BioGRID) [PMID 29395067]; HERC2 (BioGRID) [PMID 29511261]; HIRA (BIND/IntAct/BioGRID/HPRD) [PMID 15231747]; HNF4A (BIND) [PMID 14988562]; HNRNPA0 (BioGRID) [PMID 35271311]; HNRNPA1 (IntAct/BioGRID) [PMID 26186194, 28514442, 35271311]; HNRNPA2B1 (BioGRID) [PMID 35271311]; HNRNPA3 (BioGRID) [PMID 35271311]; HNRNPAB (BioGRID) [PMID 35271311]; HNRNPC (BioGRID) [PMID 33961781]; HNRNPCL1 (BioGRID) [PMID 33961781]; HNRNPDL (BioGRID) [PMID 35271311]; HNRNPH1 (BioGRID) [PMID 35271311, 35831314]; HNRNPK (BioGRID) [PMID 35271311, 35831314].
UPF1 interacts with HNRNPL (BioGRID) [PMID 35271311]; HNRNPR (BioGRID) [PMID 26344197, 35271311]; HNRNPU (BioGRID) [PMID 22939629, 35271311]; HNRNPUL2 (BioGRID) [PMID 33961781]; HOXA5 (BioGRID) [PMID 31732746]; HPX (DIP) [PMID 21209336]; HRAS (BioGRID) [PMID 30442762]; HSP90AB1 (BioGRID) [PMID 35831314]; HSPA1A (BioGRID) [PMID 32687490, 35271311]; HSPA1B (BioGRID) [PMID 32687490, 35271311]; HSPA7 (BioGRID) [PMID 32687490, 35271311]; HSPA8 (BioGRID) [PMID 27684187]; IFI16 (IntAct/BioGRID) [PMID 25665578, 25693804]; IGF2BP1 (BioGRID) [PMID 29395067, 35271311]; IGF2BP2 (BioGRID) [PMID 29395067]; IGF2BP3 (BioGRID) [PMID 35271311]; IGHG1 (HPRD) [PMID 15174051]; IGKC (HPRD) [PMID 15174051]; ILF2 (IntAct/BioGRID) [PMID 26186194, 28514442, 33961781, 35271311, 35831314]; ILF3 (BioGRID) [PMID 35271311, 35831314]; IMMP1L (IntAct/BioGRID) [PMID 31617661]; IMMP2L (IntAct/BioGRID) [PMID 31617661]; INS (BioGRID) [PMID 32457219]; INTS6 (IntAct) [PMID 17469741]; ITGA4 (BioGRID) [PMID 22623428].
UPF1 interacts with IVNS1ABP (BioGRID) [PMID 23825951]; JUN (IntAct) [PMID 25609649]; KDM4A (IntAct) [PMID 23871696]; KIF14 (BioGRID) [PMID 31586073]; KIF1B (BioGRID) [PMID 29395067]; KIF1C (IntAct) [PMID 36931259]; KIF23 (BioGRID) [PMID 31586073]; KLF4 (IntAct/BioGRID) [PMID 35140242]; KRT72 (HPRD) [PMID 15174051]; LARP4B (BioGRID) [PMID 29395067, 33961781]; LCN2 (DIP) [PMID 21209336]; LGALS9 (BioGRID) [PMID 31995728]; LIN28A (IntAct/BioGRID) [PMID 24778252, 33961781, 34816099]; LIN28B (BioGRID) [PMID 33961781]; LMBR1L (BioGRID) [PMID 31073040]; LRRC59 (BioGRID) [PMID 32788342]; LRRK2 (IntAct) [PMID 31046837]; LSM12 (BioGRID) [PMID 29395067]; LSM14A (BioGRID) [PMID 29395067]; LSM8 (BIND/IntAct/BioGRID/HPRD) [PMID 15231747]; LYAR (BioGRID) [PMID 33961781]; LZTFL1 (BioGRID) [PMID 35831314]; MAGOH (IntAct/DIP/BioGRID) [PMID 18066079, 19417104, 20371770, 22522823, 35271311]; MAGOHB (BioGRID) [PMID 35831314]; MAP1LC3B (BioGRID) [PMID 31006538].
UPF1 interacts with MAP7 (BioGRID) [PMID 33961781]; MAPT (IntAct) [PMID 26269332, 35063084]; MARF1 (BioGRID) [PMID 29395067]; MECOM (BioGRID) [PMID 23858473]; MEMO1 (IntAct/BioGRID) [PMID 26186194, 28514442, 33961781]; MEN1 (BioGRID) [PMID 35850772]; METAP2 (BioGRID) [PMID 35271311]; MEX3B (BioGRID) [PMID 29395067]; MIR1-1 (BioGRID) [PMID 28431233]; MIR1-2 (BioGRID) [PMID 28431233]; MIR106A (BioGRID) [PMID 28431233]; MIR106B (BioGRID) [PMID 28431233]; MIR107 (BioGRID) [PMID 28431233]; MIR10B (BioGRID) [PMID 28431233]; MIR122 (BioGRID) [PMID 28431233]; MIR128-1 (BioGRID) [PMID 28431233]; MIR128-2 (BioGRID) [PMID 28431233]; MIR138-1 (BioGRID) [PMID 28431233]; MIR138-2 (BioGRID) [PMID 28431233]; MIR140 (BioGRID) [PMID 28431233]; MIR141 (BioGRID) [PMID 28431233]; MIR143 (BioGRID) [PMID 28431233]; MIR145 (BioGRID) [PMID 28431233]; MIR155 (BioGRID) [PMID 28431233]; MIR15A (BioGRID) [PMID 28431233].
UPF1 interacts with MIR15B (BioGRID) [PMID 28431233]; MIR16-1 (BioGRID) [PMID 28431233]; MIR16-2 (BioGRID) [PMID 28431233]; MIR17 (BioGRID) [PMID 28431233]; MIR18A (BioGRID) [PMID 28431233]; MIR18B (BioGRID) [PMID 28431233]; MIR199A1 (BioGRID) [PMID 28431233]; MIR199A2 (BioGRID) [PMID 28431233]; MIR19A (BioGRID) [PMID 28431233]; MIR19B1 (BioGRID) [PMID 28431233]; MIR19B2 (BioGRID) [PMID 28431233]; MIR200A (BioGRID) [PMID 28431233]; MIR200B (BioGRID) [PMID 28431233]; MIR200C (BioGRID) [PMID 28431233]; MIR205 (BioGRID) [PMID 28431233]; MIR206 (BioGRID) [PMID 28431233]; MIR20A (BioGRID) [PMID 28431233]; MIR20B (BioGRID) [PMID 28431233]; MIR21 (BioGRID) [PMID 28431233]; MIR214 (BioGRID) [PMID 28431233]; MIR221 (BioGRID) [PMID 28431233]; MIR222 (BioGRID) [PMID 28431233]; MIR25 (BioGRID) [PMID 28431233]; MIR29A (BioGRID) [PMID 28431233]; MIR29B1 (BioGRID) [PMID 28431233].
UPF1 interacts with MIR29B2 (BioGRID) [PMID 28431233]; MIR29C (BioGRID) [PMID 28431233]; MIR31 (BioGRID) [PMID 28431233]; MIR34A (BioGRID) [PMID 28431233]; MIR34B (BioGRID) [PMID 28431233]; MIR34C (BioGRID) [PMID 28431233]; MIR363 (BioGRID) [PMID 28431233]; MIR429 (BioGRID) [PMID 28431233]; MIR451A (BioGRID) [PMID 28431233]; MIR7-2 (BioGRID) [PMID 28431233]; MIR7-3 (BioGRID) [PMID 28431233]; MIR9-1 (BioGRID) [PMID 28431233]; MIR9-3 (BioGRID) [PMID 28431233]; MIR92A1 (BioGRID) [PMID 28431233]; MIR92A2 (BioGRID) [PMID 28431233]; MIR93 (BioGRID) [PMID 28431233]; MIR98 (BioGRID) [PMID 28431233]; MIRLET7A1 (BioGRID) [PMID 28431233]; MIRLET7A2 (BioGRID) [PMID 28431233]; MIRLET7A3 (BioGRID) [PMID 28431233]; MIRLET7B (BioGRID) [PMID 28431233]; MIRLET7C (BioGRID) [PMID 28431233]; MIRLET7D (BioGRID) [PMID 28431233]; MIRLET7E (BioGRID) [PMID 28431233]; MIRLET7F1 (BioGRID) [PMID 28431233].
UPF1 interacts with MIRLET7F2 (BioGRID) [PMID 28431233]; MIRLET7G (BioGRID) [PMID 28431233]; MIRLET7I (BioGRID) [PMID 28431233]; MKRN1 (BioGRID) [PMID 31640799]; MKRN2 (BioGRID) [PMID 29395067]; MKRN3 (BioGRID) [PMID 32460013, 34143182]; MNDA (IntAct/BioGRID) [PMID 25665578]; MNS1 (BioGRID) [PMID 35271311]; MOCS3 (DIP) [PMID 21209336]; MOV10 (IntAct/BioGRID) [PMID 24778252, 29395067, 34517762, 35271311]; MSI2 (BioGRID) [PMID 35271311]; MYB (BioGRID) [PMID 31732746]; MYBBP1A (BioGRID) [PMID 33961781]; MYC (BioGRID) [PMID 29467282, 35013218]; MYCN (BioGRID) [PMID 35013218]; NAA40 (BioGRID) [PMID 33916271]; NADSYN1 (BIND/IntAct/BioGRID/HPRD) [PMID 15231747]; NBEAL2 (IntAct) [PMID 29187380]; NCBP1 (BIND/IntAct/DIP/BioGRID) [PMID 16186820, 19417104, 23665581, 32960270]; NCBP2 (IntAct/DIP/BioGRID) [PMID 19417104, 23665581, 32960270]; NCBP3 (IntAct) [PMID 32960270]; NDRG1 (IntAct/BioGRID/HPRD) [PMID 17220478]; NDUFB10 (BioGRID) [PMID 15231747]; NEIL1 (BioGRID) [PMID 33961781]; NFX1 (BioGRID) [PMID 31059266].
UPF1 interacts with NIFK (IntAct/BioGRID) [PMID 26186194, 28514442, 33961781]; NIN (IntAct/BioGRID) [PMID 26638075]; NOP53 (IntAct/BioGRID) [PMID 28514442, 33961781]; NR2C2 (BioGRID) [PMID 30463901]; NR4A1 (BioGRID) [PMID 33087562]; NRIP1 (BioGRID) [PMID 35271311]; NSA2 (IntAct/BioGRID) [PMID 28514442]; NSRP1 (BioGRID) [PMID 35271311]; NSUN2 (DIP/BioGRID) [PMID 21209336, 35831314]; NT5DC2 (BioGRID) [PMID 35831314]; NTRK1 (BioGRID) [PMID 25921289]; NUDT5 (BioGRID) [PMID 35831314]; NUFIP2 (BioGRID) [PMID 29395067]; NUP42 (BioGRID) [PMID 33961781]; NUPR1 (BioGRID) [PMID 32780723]; NXF1 (IntAct/BioGRID) [PMID 11546874, 35831314]; NXF2 (IntAct/BioGRID) [PMID 28514442]; NXF2B (IntAct/BioGRID) [PMID 28514442]; OASL (IntAct/BioGRID) [PMID 30833792]; OAZ1 (IntAct/BioGRID) [PMID 26496610]; ODF2 (IntAct) [PMID 35709258]; OGT (DIP) [PMID 21209336]; OTUD4 (BioGRID) [PMID 29395067]; PABPC1 (IntAct/DIP/BioGRID) [PMID 12723973, 19417104, 21145460, 23665581, 29395067, 35271311]; PABPC5 (BioGRID) [PMID 33961781].
UPF1 interacts with PABPN1 (IntAct/DIP) [PMID 23665581]; PAIP1 (BioGRID) [PMID 29395067, 33961781]; PAIP2 (BioGRID) [PMID 29395067]; PAIP2B (BioGRID) [PMID 33961781]; PARN (BioGRID/HPRD) [PMID 14527413, 35831314]; PCBP1 (BioGRID) [PMID 27684187, 35102251]; PCGF1 (BioGRID) [PMID 26687479]; PDP1 (HPRD) [PMID 14527413]; PEG10 (BioGRID) [PMID 34467244]; PER1 (BioGRID) [PMID 33961781]; PFN1 (BioGRID) [PMID 34079125]; PHB1 (BioGRID) [PMID 27025967]; PLEKHA4 (BioGRID) [PMID 31091453]; PLEKHA5 (BioGRID) [PMID 15231747]; PLEKHB2 (BIND/IntAct/BioGRID/HPRD) [PMID 15231747]; PLK1 (BioGRID) [PMID 31730000]; PML (BioGRID) [PMID 34795231]; PNRC1 (IntAct) [PMID 19150429]; PNRC2 (IntAct) [PMID 19150429]; POC5 (IntAct) [PMID 35709258]; POLD1 (BioGRID) [PMID 16488880]; POLR2A (HPRD) [PMID 6200476]; POLR2E (IntAct) [PMID 20371770]; POP1 (BioGRID) [PMID 24778252]; POU5F1 (BioGRID) [PMID 26687479].
UPF1 interacts with PPAN (IntAct/BioGRID) [PMID 28514442]; PPIE (BioGRID) [PMID 27684187]; PPP1CC (BioGRID) [PMID 30344098]; PPP1R12A (BioGRID) [PMID 35831314]; PRC1 (BioGRID) [PMID 35831314]; PRDM5 (IntAct/BioGRID) [PMID 28514442]; PRKD1 (IntAct/BioGRID) [PMID 31980649]; PRKDC (BioGRID) [PMID 35831314]; PRKN (BioGRID) [PMID 35256949, 35509820]; PRMT1 (BioGRID) [PMID 34728620]; PRPF8 (DIP) [PMID 21209336]; PRR11 (IntAct/BioGRID) [PMID 26186194, 28514442, 33961781]; PRR3 (BioGRID) [PMID 33961781]; PRRC2A (BioGRID) [PMID 29395067]; PSPC1 (BioGRID) [PMID 35271311]; PTBP3 (IntAct/BioGRID) [PMID 22575643, 33961781]; PTEN (BioGRID) [PMID 31685992]; PUF60 (BioGRID) [PMID 33961781]; PUM1 (BioGRID) [PMID 29395067]; PURG (BioGRID) [PMID 33961781]; PYHIN1 (BioGRID) [PMID 28077445]; PYM1 (BioGRID) [PMID 35831314]; R3HDM2 (BioGRID) [PMID 29395067]; RAB11FIP5 (BioGRID) [PMID 31536960]; RAF1 (BioGRID) [PMID 36244648].
UPF1 interacts with RB1CC1 (BioGRID) [PMID 34226595]; RBFOX2 (BioGRID) [PMID 33961781]; RBM3 (BioGRID) [PMID 26472337]; RBM39 (BioGRID) [PMID 28302793]; RBM47 (BioGRID) [PMID 29395067, 33961781]; RBM4B (BioGRID) [PMID 33961781]; RBM8A (IntAct/DIP/BioGRID) [PMID 11546874, 16452507, 18066079, 19417104, 20371770, 22522823 and 2 more]; RBMS1 (BioGRID) [PMID 29395067]; RBMS2 (BioGRID) [PMID 33961781]; RBMX (BioGRID) [PMID 35831314]; RC3H1 (BioGRID) [PMID 23663784, 29395067, 30209976]; RC3H2 (BioGRID) [PMID 23663784, 30209976]; RECQL4 (BioGRID) [PMID 29229926]; RHOA (BioGRID) [PMID 31871319]; RHOBTB2 (BioGRID) [PMID 31871319]; RHOXF2 (BIND/IntAct/BioGRID/HPRD) [PMID 15231747]; RICTOR (BioGRID) [PMID 35973513]; RIOK1 (BioGRID) [PMID 21081503]; RNF113A (BioGRID) [PMID 35819319]; RNF151 (BioGRID) [PMID 33961781]; RNF2 (BioGRID) [PMID 24457600]; RNF20 (BioGRID) [PMID 35831314]; RNF40 (BioGRID) [PMID 35831314]; RNPS1 (IntAct/BioGRID) [PMID 11546874, 35831314]; ROCK1 (BioGRID) [PMID 35831314].
UPF1 interacts with RPF1 (IntAct/BioGRID) [PMID 28514442]; RPGRIP1L (IntAct/BioGRID) [PMID 26638075]; RPL11 (IntAct/BioGRID) [PMID 19417104]; RPL17 (BioGRID) [PMID 33961781]; RPL26 (BioGRID) [PMID 33961781]; RPL31 (BioGRID) [PMID 33961781]; RPL5 (BioGRID) [PMID 35271311]; RPL6 (IntAct/BioGRID) [PMID 26186194, 28514442]; RPL7A (IntAct/BioGRID) [PMID 19417104]; RPRD2 (BIND/IntAct/BioGRID/HPRD) [PMID 15231747]; RPS16 (BioGRID) [PMID 35271311]; RPS20 (BioGRID) [PMID 34079125]; RPS3 (IntAct/BioGRID) [PMID 19417104]; RPS3A (BioGRID) [PMID 33961781]; RPS6 (IntAct/BioGRID) [PMID 19417104, 33961781]; RPS6KA2 (BioGRID) [PMID 31678930]; RSL1D1 (BioGRID) [PMID 33961781]; RUVBL1 (IntAct/BioGRID) [PMID 20371770, 28561026]; RUVBL2 (IntAct/BioGRID) [PMID 20371770, 28561026]; RYBP (IntAct) [PMID 34316702]; RYR1 (HPRD) [PMID 15174051]; SAMD1 (IntAct/BioGRID) [PMID 26496610]; SAMD4A (IntAct) [PMID 36931259]; SAMD4B (BioGRID) [PMID 29395067, 35271311]; SAP18 (BioGRID) [PMID 35831314].
UPF1 interacts with SCLT1 (IntAct/BioGRID) [PMID 26638075]; SEC24A (BioGRID) [PMID 35831314]; SEC24C (BioGRID) [PMID 35831314]; SERBP1 (BioGRID) [PMID 34079125]; SERPINA5 (IntAct) [PMID 24388360]; SERPIND1 (HPRD) [PMID 15174051]; SETX (HPRD) [PMID 15174051]; SIRT6 (BioGRID) [PMID 34244565]; SIRT7 (BioGRID) [PMID 22586326]; SLBP (IntAct/DIP/BioGRID) [PMID 16086026, 27773672, 28118078]; SLC16A11 (IntAct) [PMID 28666119]; SMAP2 (BioGRID) [PMID 29395067]; SMARCA4 (BioGRID) [PMID 26344197]; SMG1 (BIND/IntAct/BioGRID/HPRD) [PMID 11544179, 15175154, 16452507, 18256688, 18423202, 19417104 and 2 more]; SMG5 (IntAct/BioGRID/HPRD) [PMID 14636577, 20371770, 21145460, 23348841]; SMG6 (BIND/IntAct/BioGRID) [PMID 15721257, 20930030, 21145460, 29395067, 35831314]; SMG7 (BIND/IntAct/BioGRID) [PMID 15721257, 16452507, 20371770, 21145460, 23348841, 29395067 and 2 more]; SMG8 (IntAct/BioGRID) [PMID 19417104, 20371770]; SMG9 (IntAct/BioGRID) [PMID 19417104, 20371770]; SNAI1 (BioGRID) [PMID 29331416]; SNRNP70 (IntAct/BioGRID) [PMID 28514442, 29802200, 33961781]; SNRPB (BioGRID) [PMID 18362360]; SNRPC (BioGRID) [PMID 33961781]; SNRPN (BioGRID) [PMID 18362360]; SNW1 (IntAct/BioGRID) [PMID 20467437].
UPF1 interacts with SORT1 (IntAct/BioGRID) [PMID 26496610]; SOX15 (IntAct/BioGRID) [PMID 35140242]; SOX2 (IntAct/BioGRID) [PMID 35140242]; SPDL1 (BioGRID) [PMID 30258100]; SPOP (BioGRID) [PMID 32905556]; SRP9 (BioGRID) [PMID 35271311]; SRRM1 (IntAct) [PMID 11546874]; SRSF1 (BioGRID) [PMID 33961781, 35831314]; SRSF12 (BioGRID) [PMID 35271311]; SRSF3 (BioGRID) [PMID 33961781]; SRSF6 (BioGRID) [PMID 33961781]; SRSF7 (BioGRID) [PMID 33961781]; STAU1 (BIND/IntAct/BioGRID/HPRD) [PMID 15680326, 16186820, 23125841, 23722113, 24778252, 28514442 and 4 more]; STAU2 (BioGRID) [PMID 24778252, 35271311]; STIL (IntAct/BioGRID) [PMID 26638075]; STIM1 (BioGRID) [PMID 34079125]; STIP1 (BioGRID) [PMID 33239621]; STRAP (BioGRID) [PMID 29395067, 35271311]; STRBP (IntAct/BioGRID) [PMID 28514442]; SUMO2 (BioGRID) [PMID 32786267]; SURF6 (BioGRID) [PMID 33961781]; SUZ12 (BioGRID) [PMID 24457600]; SYNCRIP (BioGRID) [PMID 26344197, 29395067, 35271311]; SZRD1 (BioGRID) [PMID 33961781]; TARDBP (BioGRID) [PMID 20020773].
UPF1 interacts with TAX1BP1 (BioGRID) [PMID 35831314]; TDRD3 (BioGRID) [PMID 29395067]; TERT (IntAct/BioGRID) [PMID 21829167]; TF (IntAct/DIP/HPRD) [PMID 15174051, 21209336]; THAP3 (BioGRID) [PMID 33961781]; THRAP3 (BioGRID) [PMID 35831314]; THUMPD3 (BioGRID) [PMID 35831314]; TIA1 (BioGRID) [PMID 29395067]; TIPARP (BioGRID) [PMID 35439318]; TLR9 (BioGRID) [PMID 30277474]; TMX1 (BioGRID) [PMID 22939629]; TNIP2 (BioGRID) [PMID 27609421]; TOP3B (BioGRID) [PMID 29395067]; TP53 (BioGRID) [PMID 32807901]; TPT1 (BioGRID) [PMID 35831314]; TRA2A (IntAct/BioGRID) [PMID 26186194, 28514442, 33961781]; TRIM25 (IntAct/BioGRID) [PMID 22810585, 28169297, 29117863, 29395067]; TRIM28 (BioGRID) [PMID 29955894]; TRIM31 (BioGRID) [PMID 34650049]; TRIM33 (BioGRID) [PMID 36261009]; TRIM50 (BioGRID) [PMID 28431233]; TRIM56 (BioGRID) [PMID 29395067]; TRIM67 (BioGRID) [PMID 36215168]; TRIM71 (BioGRID) [PMID 31732746]; TRIP4 (BioGRID) [PMID 27684187].
UPF1 interacts with TRMT112 (BIND/IntAct) [PMID 15231747]; TSG101 (BioGRID) [PMID 19542561]; TTC4 (BioGRID) [PMID 26344197]; TTI1 (IntAct) [PMID 20371770]; TTR (HPRD) [PMID 15174051]; TUBA1A (IntAct) [PMID 27291054]; TUBB3 (IntAct) [PMID 27291054]; U2AF2 (BioGRID) [PMID 26641092]; UBAP2L (BioGRID) [PMID 29395067]; UBL7 (BioGRID) [PMID 26344197]; UBR5 (BioGRID) [PMID 31365120]; UFL1 (BioGRID) [PMID 32807901]; UFM1 (BioGRID) [PMID 35271311]; UNK (BioGRID) [PMID 29395067]; UPF2 (BIND/IntAct/DIP/BioGRID/HPRD) [PMID 11073994, 11163187, 11544179, 12417715, 12723973, 14527413 and 18 more]; UPF3A (IntAct/DIP/BioGRID/HPRD) [PMID 11163187, 11544179, 12417715, 12723973, 16601204, 19503078]; UPF3B (BIND/IntAct/DIP/BioGRID/HPRD) [PMID 11163187, 12417715, 12723973, 14527413, 15680326, 16601204 and 11 more]; URM1 (IntAct/DIP) [PMID 21209336]; USP10 (BioGRID) [PMID 29395067, 32382008]; USP47 (DIP) [PMID 21209336]; VCAM1 (IntAct/BioGRID) [PMID 19738201, 22623428]; VIRMA (BioGRID) [PMID 29507755]; VPS35 (BioGRID) [PMID 22939629, 26344197]; WDR46 (BioGRID) [PMID 28514442, 33961781]; WDR5 (BioGRID) [PMID 33022573].
UPF1 interacts with WWOX (BioGRID) [PMID 30619736]; WWP2 (BioGRID) [PMID 31048545]; XPO1 (BioGRID) [PMID 26673895]; XRCC5 (BioGRID) [PMID 35831314]; XRN1 (IntAct/BioGRID/HPRD) [PMID 14527413, 18423202, 21145460, 29395067, 35831314]; XRN2 (BioGRID) [PMID 35831314]; YAP1 (BioGRID) [PMID 25796446]; YBX1 (IntAct/BioGRID) [PMID 25497084, 33961781]; YTHDF1 (BioGRID) [PMID 29395067]; YTHDF2 (BioGRID) [PMID 29395067]; YTHDF3 (BioGRID) [PMID 29395067]; YWHAQ (BioGRID) [PMID 23444366]; YWHAZ (IntAct) [PMID 15161933]; ZBTB18 (IntAct) [PMID 35800763]; ZBTB47 (BioGRID) [PMID 33961781]; ZC3H18 (IntAct/BioGRID) [PMID 28514442, 29298432]; ZC3H3 (IntAct/BioGRID) [PMID 26186194, 28514442, 33961781]; ZC3H7A (BioGRID) [PMID 29395067]; ZC3HAV1 (IntAct/BioGRID) [PMID 28514442, 29395067]; ZCRB1 (IntAct/BioGRID) [PMID 28514442, 33961781]; ZDHHC18 (BioGRID) [PMID 30658672]; ZDHHC23 (BioGRID) [PMID 30658672]; ZDHHC5 (IntAct) [PMID 31402609]; ZFC3H1 (IntAct/BioGRID) [PMID 28514442]; ZFP36 (BioGRID/HPRD) [PMID 16364915, 29395067].
UPF1 interacts with ZFP36L1 (IntAct) [PMID 36931259]; ZFR (BioGRID) [PMID 35271311]; ZNF346 (BioGRID) [PMID 33961781]; ZNF576 (IntAct/BioGRID) [PMID 28514442]; ZRANB1 (BioGRID) [PMID 35944360].
UPF1 is in a complex with DCP1A (CORUM) [PMID 25775514]; DCP2 (CORUM) [PMID 14527413]; ETF1 (CORUM) [PMID 16452507]; EXOSC10 (CORUM) [PMID 14527413]; EXOSC2 (CORUM) [PMID 14527413]; EXOSC4 (CORUM) [PMID 14527413]; GSPT1 (CORUM) [PMID 16452507]; NR3C1 (CORUM) [PMID 25775514]; NXF1 (CORUM) [PMID 11546874]; PARN (CORUM) [PMID 14527413]; PNRC2 (CORUM) [PMID 25775514]; RBM8A (CORUM) [PMID 11546874]; RNPS1 (CORUM) [PMID 11546874]; SMG1 (CORUM) [PMID 16452507]; UPF2 (CORUM) [PMID 11163187, 11546874, 14527413]; UPF3A (CORUM) [PMID 11163187, 11546874]; UPF3B (CORUM) [PMID 11163187, 11546874, 14527413]; XRN1 (CORUM) [PMID 14527413]; XRN2 (CORUM) [PMID 14527413].